Organism: Homo sapiens
Source: miEAA, NPInter mature

microRNAs (4):
- hsa-miR-3115
- hsa-miR-3192-5p
- hsa-miR-4294
- hsa-miR-628-3p

microRNA set: SOSTDC1
